Organism: Homo sapiens
Source: ChIP-Atlas target genes
Method: ChIP-seq peaks within 5 kb of the transcription start site, averaged over public experiments; at most 1,000 genes are listed

Genes ranked by mean peak score (1000):
ZNF576 IRGQ HEMK2 SRSF10 POLR2J3 RANBP3 SPRTN EXOC8 TOLLIP ANKRD26 IFNAR1 NBPF1 POLA2 TUBD1 RPS6KB1 SMARCA4 XRCC5 PRMT2 DUX4 HNRNPH1 RPL36 MIS18A C10orf88 XRCC2 RAD21
POU2F1 KHDRBS1 EIF2D DNAJA3 ASNSD1 ASDURF SDHA CCDC127 DCAF8 ADI1 SAMHD1 MTRNR2L1 TMEM139 CASP2 THOC3 SMIM11B SMIM11 SAYSD1 YEATS4 MAP2K7 LUC7L2 NOB1 COL23A1 PHF12 SPPL2B
LSM7 SYNGR4 FMC1-LUC7L2 FMC1 CHMP7 TAX1BP3 EMC6 HNRNPA1 CBX5 MTRNR2L8 USP21 EID2B PRR30 PREB FAM222B SNAP47 JMJD4 LONP1 CATSPERD ENTPD6 SNRNP70 XPO5 POLH ABCF3 ZC3H8
RAB35 CCNT2 SAFB2 SAFB DAGLB ALKBH5 MRPL45 FRG2 TK2 CKLF-CMTM1 CKLF RNF32 CAPZA2 LRRC27 FAM24B SELENOT WDR4 KDM8 RRP1 STK32C VDAC3 ATP6V0E2 FAM220A TSLIG3A ACTN4
INTS7 DTL MYPOP SRRM1 APOLD1 MTCH2 HBS1L MRPL54 APBA3 HINT1 NPRL3 NBEAL2 PDRG1 TIA1 SUGP2 ARMC6 THAP7 MAN1B1 EID1 APC NFKBIL1 DDX39B ATP6V1G2 RSRP1 RABIF
UPF2 HP1BP3 SRD5A1 MCRS1 POFUT2 SUMF2 ZBTB17 HNRNPL NUP62 IL4I1 ATF5 RWDD1 POLR2J SPDL1 NDUFA12 EMC10 GARIN5A PPP2CA RAB18 POLR2J2 MSL2 TMED4 CDC7 SH3YL1 ACP1
PITPNB OCIAD1 SPOP SMG9 CSNK1A1 MLST8 ADGRF3 RTL10 GNB1L MTRNR2L2 MSH3 DHFR SELENOI OPA1 PABIR1 AP3B1 EHMT1 WIPI2 VPS26B NCAPD3 EIF2S2 RPL5 SRSF1 KIFAP3 PPP6R1
HSPA8 TXNL1 MRS2 RAD23B S100A13 CHTOP PBLD HNRNPH3 HNRNPM RPP38 ATP5PO TMEM250 KCTD13 DPF2 PCIF1 ZNF583 AMACR CBY3 PPP1CB FADD TDP2 ACOT13 CCDC12 RCBTB2 ITPA
DDRGK1 NUP50 SAE1 SLC2A11 CEP20 LIAT1 HSPA9 NDEL1 OSCAR NDUFA3 MRPL17 HASPIN SPC24 BLOC1S4 PARK7 EEF1AKMT1 ZNF12 CXorf38 SEPSECS UPF1 ATP5MC2 SLX4 THAP5 DNAJB9 FIP1L1
LOC100287896 LIPT2 TMEM209 SSMEM1 RALGAPB DYNC2I1 TSPAN10 NPLOC4 NAPG C1orf53 CHD1 SF3B3 COG4 PTTG1IP ASCC1 ANAPC16 RTN3 COP1 GATD3B GATD3 RBM12B UBE2M ZNF638 LOC100289561 CRB1
DFFB CEP104 DHX9 NUDCD2 HMMR PRELID3B SOD2 GDF5 CEP250 MST1 SPECC1L PRRT2 DYRK1B RPRD2 ALAS1 ZBED11 TOMM20 VDAC2 MAP2K2 C6orf136 OARD1 NFYA NDUFA8 MORN5 PDXDC1
PTBP1 EIF5A COX18 EXOSC5 BCKDHA TSEN2 MVP EPS15L1 LRCH3 CRTC1 CHMP2A KATNIP GTF3C1 MRPS18C HELQ TOR1AIP1 ZBTB21 MINK1 PAGR1 PTPN4 ABCA3 RBM7 C11orf71 NPM1 PSMA2
MRPL32 KANK1 UQCR11 ELP6 AMZ2 NUP107 MKNK2 LBX2 MAPKAP1 ZMYM4 CNOT4 HEXIM1 NUP214 GTF3A ACYP2 POLR3B ZBTB45 PCGF1 NBPF3 THAP12 GVQW3 IPO9 C1orf74 FRG2C RPS29
RAD23A ZNF652 WDR13 NANP SETD4 MBD3 ARMC2 FZR1 CENPBD1P PHF14 KDM3A KIF22 TMEM43 CHCHD4 PHC3 NAGK TRMO TBC1D5 TMEM141 GRB2 UBN2 FAM120B TRIT1 MOCS2 PPP2R3B
ANGEL2 CCNQ PPME1 C2CD3 RAB8A PGAM1 LYPLAL1 GOPC ADAM10 MOK RPL8 FNBP4 SIRT5 TOR1AIP2 INO80C CKS2 NKIRAS1 ARPC1A RAPGEF6 BTF3 PTK2 RGL1 PATL1 SEPTIN2 HDLBP
NAE1 DSN1 VARS2 USO1 TAF6 CNPY4 DHX34 INTS13 FGFR1OP2 RBAK-RBAKDN RBAK ESRRA AKIRIN2 ARMC5 ZDHHC12 EIF3E CATSPERZ TMEM70 ELOC WDR43 PUM2 GMCL1 SEC16A C9orf163 RPL37A
SCAF11 DYNLT2B MBD1 SNRPB HINFP PIP5K1A TOPORS TZMP1 CACTIN PIAS4 ZNF559-ZNF177 ZNF559 GPATCH8 RFXANK BORCS8 ANO10 SPMIP1 RSL1D1 POLR2E RNF149 RPS3A PAIP2 ARPC5 HSF1 BOP1
SLC35B3 NUP85 TMEM109 MRPL24 PCMTD2 ATP6V1F YWHAE GTF3C6 HSD17B8 CCDC183 POMT1 MLH3 PGRMC2 THOP1 SGTA TSACC CCT3 TRAM1 C8orf48 KLHL27 SMYD3 SYS1 FARSB ATXN7L3B ALG8
PALB2 DCTN5 SLC39A7 RXRB MTG1 EXOSC10 CCDC93 PFKFB4 GOSR2 ZC3H14 SHBG MKNK1 KIF3A SLC38A12 NAT9 TYMP SCO2 ABHD5 POM121 VPS13A PKD2L2 CCT5 ATPSCKMT PAM16 EXOSC2
CC2D1B ELOF1 EXOSC4 ZNF526 DEDD2 CARNMT1 MAMSTR SDF4 B3GALT6 PIGF CRIPT RBM14-RBM4 RBM14 DIP2A EID2 TSSC4 SLTM SH3BGR LCA5L TIGD1 EIF4E2 NRF1 SNRPB2 ANP32E B9D1
RAB4A CACYBP MRNIP TMX3 CCDC102B LYPLA1 ZNF692 GPAA1 RBM17 MSRA RPL13A LRFN3 PCNX3 MAP3K11 FXR2 TIGD5 EEF1D NFYC TMX1 CCSER2 HERC4 LIG4 ABHD13 ENDOG HEXIM2
BRK1 SMC4 IFT80 PWP1 P3H1 ARRDC3 ZNF281 MRPL39 UQCRC1 DHDDS ZP3 UBE2L3 COMMD8 ZNF335 RPS5 PPA1 NDUFS6 MRPL36 ACTR8 CLN5 COX6A1 INO80D ERCC6 C8G E2F6
SHC1 CKS1B LRPAP1 MEGF8 STX12 PPP1R12A IPO11 DNA2 NDUFA6 MYL5 ATP5ME ZNF248 ZNF473 VRK3 SAMTOR TNKS2 CANT1 SLC3A2 GTPBP10 ZNF106 SNAP23 ZMYM1 TAOK2 ATP6V1G1 RPL34
LRP6 CPLANE2 MARS2 UNK PLK4 RAB23 LOC100421372 HSPA14 CDNF U2AF2 GOLGA1 EPC1 SLC39A4 CPSF1 SMIM14 DPH6 TRIM37 LSS FBRS TBC1D7-LOC100130357 TBC1D7 EEF1G HILPDA DOHH TBCCD1
DNAJB11 SARS1 TMEM63B TMEM106B MRPL14 IFT172 MORF4L1 DLD CCNI INTS2 TOP6BL CBFB PSMG2 HLCS TUBG2 PPP5C MYCBP2 BLOC1S2 PMF1-BGLAP PMF1 CYCS OTULIN MNAT1 TRIM28 MYBBP1A
HYLS1 CEP76 RABL2A DEMA1 COQ3 COMMD1 PKMYT1 LDHA BSG PCBP1 ZFAND3 EIF4E YJU2B ASB8 SLC35A4 APBB3 ING1 RPS12 TIMM13 SMARCC1 BANP GTF2I EXOG MMAA MYCBP
AXDND1 TMEM242 GZF1 BRD2 ZNF391 HSDL2 SEC14L1 DCTN1 EEF2 SRPK1 TCF19 CCHCR1 WDR5B EIF4G1 UXS1 STARD6 C18orf54 SKIC3 ARSK CAPN7 EIF1 C19orf48P PNO1 YIPF2 TIMM29
SMAD4 CLN8 SZRD1 ICE1 PLS1 SPG11 CD320 ZSCAN30 AP1M1 DTX2 SEC22C TBCA VPS4B UTP18 MBTD1 KCNN1 SEC61G RBMX2 EIF2AK1 CSDE1 MROH1 CEP295 OSER1 GLIPR1L2 ZMYND12
PPCS CCDC30 ATXN7L2 TMEM50A GNPAT FSAF1 ARFGAP3 CDC34 MRPL34 DDA1 POLN HAUS3 MEAF6 RPL15 ZNF182 SPACA5B SPACA5 LENG8 CLASP1 SCML1 WRN WDR18 PURG DAD1 NDUFV3
SIRT6 ANKRD24 ACAT2 ZBTB43 FAM187A DNAJB1 BBS2 TP53BP2 EFTUD2 DNAAF19 CC2D1A BRME1 GFOD2 FBXO5 MYL11 PGLS CYRIB FBXO42 DAZAP1 EED TRNAU1AP MYH7B GSS SRSF11 NACA
ZBTB14 KANSL1 MPC2 DCAF6 KRR1 CSE1L AP2M1 VPS13C SPATA20 RFX1 COQ8A TTC3 PIGP RAB1B RPL10A GDPD1 FAM219B PDCD6IP RPS10-NUDT3 RPS10 RDM1 UBE4B ABHD8 DPY19L4 TSN
ZNF747 SIX5 BSN POLRMT SLC37A4 MAP4K1 EIF3K SRSF2 MFSD11 TMEM63A MTHFD1 C15orf40 ZMAT3 RPL11 TRAPPC9 SRPRB LINS1 GOLGA4 ASB7 RIOK2 HDAC4 SMAP2 MIB2 GTSE1 CHMP3
SART1 PIGX CEP19 SART3 ISCU CDC5L PPAT PAICS ARPC2 CCDC97 TMBIM6 EZH1 TMED3 NFX1 FBXW5 AARSD1 DOLPP1 NFU1 SPTBN4 SYMPK FOXA3 DDX6 SMG6 GNPDA2 PSMD1
PRDM4 RABL2B TOMM7 SREBF1 BMS1 BAG6 APOM DONSON TIGD6 HMGXB3 SS18L2 ZMPSTE24 PTCD3 POLR1A NOMO3 NRDC ASXL2 BCL10 DDX50 TMEM175 PDCD2L GAK STS PUDP SRR
IPO13 CBX1 FBXO46 SPEN RPL37 FITM2 TRMT61B INTS5 RABEP1 IPMK IDE CISD1 XPO7 RPL29 MYO9B HAUS8 TFG ZC3H15 EIF4B TPRA1 GEMIN2 SPAST TRIM46 KRTCAP2 HIRIP3
SEC61B ALG2 ZNF770 ERMAP PAXIP1 TMED9 CTPS1 ZNF74 ARLN FBXO31 NIPA2 SRCAP LOC730183 MTFMT ZFP69B MCM2 MED4 MAP1LC3B RBM12 ESCO1 CPNE1 NOMO2 ZFYVE16 TRMT2A RANBP1
MCOLN1 PITHD1 RPL7 RDH10 DNAJC25-GNG10 DNAJC25 DNAJC28 TRMT112 PRDX5 POMGNT2 HMGN1 VAPB C15orf61 MDM4 TTC32 SINHCAF PHF23 GABARAP ARF4 MRTFB TRMT11 CDKAL1 AIP MAPK7 SLC30A5
MAGED2 TRAPPC5 MCEMP1 CCS CCDC87 SRSF4 RPS6 PPP1R8 AUH ZBTB4 SLC35G6 POLR2A ARHGDIA PUSL1 ACAP3 KIF6 RPS15 PAPSS1 FADS2 MAPKAPK5 POP7 CRKL ACAD9 PTPN2 ZDHHC17
IQCC DCDC2B CACNB1 ABCB10 COXFA4 TUBG1 RETREG3 RNF19B PRMT2IP SELENOF HS2ST1 PUM1 ZHX3 ROPN1L TENT4A NDUFS7 TXNDC15 PFDN1 ATP6V1C1 HADHB HADHA BIRC6 AKT2 STARD10 RAB3GAP2
NTN3 PNISR SVBP PCNA HNRNPUL1 SNRNP35 ERGIC3 B3GALNT2 SENP8 MYO9A PGAP1 TYW1B GET1 USP22 FBXL5 SLC35D1 ARF1 CCDC28B NF1 CIPC NDUFB4 UNG CCT4 ALKBH2 PARD6A

Factor: BRD3 (bromodomain containing 3)
